Organism: Homo sapiens
Source: DoRothEA, low-confidence levels D and E
Confidence scale: A (highest, curated) to E (lowest, predicted from motifs or co-expression)

Confidence E, positive mode of regulation (357):
WASHC4, AQR, MDM4, RYK, KANSL1, CRLF3, EXOSC9, MIER1, NOC3L, EPM2AIP1, ALG9, KRR1, CREBZF, HEATR1, TRMT13, MARCHF7, PEX1, NUP160, MED6, CNOT6, NKTR, CTDSPL2, TRMT11, TRNT1, U2SURP,
SCLT1, BDP1, CASP2, LARP4B, TENT2, GLMN, TMEM87B, CNOT2, PPP6R3, MFSD8, ZNF461, DNM1L, ZNF26, ERCC6L2, PSPC1, USP33, UBA5, RFC3, ZSCAN25, EXOSC8, WDR36, CKAP5, MLLT10, SIAH1, NUP107,
NUP58, QTRT2, MAP3K7, TASOR2, TMEM168, CPSF6, RUFY2, POLR3A, FAM133B, UTP6, MAPKAPK5, USP49, SRSF11, PSMA3, DDHD2, RBM25, TMEM138, LRRC40, EP400, HSF2, THUMPD2, ZMYM4, LRCH3, TPP2, ZRANB2,
GON4L, MYNN, TRAPPC6B, ZNG1E, SMC5, WRN, SEC23IP, PNPT1, RAB11FIP2, NAA35, METTL8, MARCHF1, TRIM33, ATAD2B, TAF1, ECD, ANAPC4, MRPL42, DCAF17, CEP43, RUFY3, PTCD3, RBM28, POC5, VPS13C,
MTX3, ZFC3H1, MTF2, SETDB1, OTUD6B, MCM9, PAXBP1, MTMR9, HECTD2, FBXO22, CCDC122, SLC25A32, TMEM67, LTN1, SAAL1, RFXAP, ZNF300, POT1, LATS1, RPAP2, NOL9, RARS2, TMEM161B, FIRRM, MTAP,
AP4E1, PRMT3, ZCCHC4, ZNF507, WDR75, CFAP69, ZBED5, NPAT, PRPF38B, MAPK8, CCAR1, NAA16, RFX7, RASA2, RSPRY1, NUP155, CDK12, PKN2, ZNG1C, ZFYVE16, ODR4, TTC17, SMARCAD1, PYROXD1, ADPGK,
RAPGEF6, EFR3A, MED23, TBCE, SLC30A6, ZNHIT6, GTF2H3, CREB1, SLC38A9, PPHLN1, HNRNPDL, PDS5B, BCLAF3, TMX3, HMG20A, SLC30A7, CDC27, TAS2R14, NHLRC2, PAN3, AVL9, ETNK1, COX18, SEC22A, SREK1,
RBM27, LEMD3, ZNF529, SMAD5, ADNP2, ZNF451, UBA6, WDR70, NCBP1, ARK2N, PRKAA1, CCNT2, SRSF10, GLS, TUBGCP3, DICER1, DENND6A, NOL8, ZNF484, GOPC, FBXW8, PACRGL, PUS7L, PAXIP1, RAB2B,
RNF138, TNRC6A, TRIT1, TMEM267, LRRC7, PRP4K, KIN, UIMC1, MYSM1, POLE2, FSAF1, CSTF3, GTF3C3, SCAF11, ANGEL2, SCAF8, GPATCH2, SLF1, ZMYM2, CCDC88A, NUP205, PPP4R3A, MAGOHB, EML4, PIBF1,
NAA25, FKTN, C10orf88, CCDC66, AKAP11, ATP11C, GPALPP1, TNPO1, SENP1, SETX, DDX55, TRDMT1, FOXJ3, KIAA0586, SP3, FASTKD2, POGLUT1, VPS36, ACAP2, PRDM5, RIF1, CELF1, ZNG1A, NR2C2, ODF2L,
G2E3, FUBP1, ZZZ3, CEP83, AFG2A, TAF2, ZDHHC17, ILF3, ZNG1B, MTPAP, INTS2, ZNF146, CAND1, RFWD3, EXOG, NUP54, ZNF160, BRD10, BBIP1, DDX20, KRIT1, SENP7, RPRD1A, DNAJB14, FRS2,
HAUS6, USP14, EDRF1, RINT1, DDX46, ACVR2A, SCFD1, PURB, FAM91A1, YTHDC2, CHIC1, EIF4ENIF1, CARNMT1, MAP3K2, KPNA5, TNKS, ZNF700, TEX10, SDCCAG8, ZNF566, CNOT9, MON2, FAM120C, RBM26, MED14,
PTBP2, LRIG2, ALG13, DOP1A, TYW5, VPS54, GPR180, ZGRF1, ATF2, ZNF445, FLVCR1, SEC61A2, NR2C1, TASOR, TCERG1, BCLAF1, NOM1, ZBTB35, AGO3, INO80, ZNF207, UTP15, USP45, FAR1, UBP1,
WDR11, OTUD4, GSTCD, CUL5, DPY19L3, ARID2, DHX36, PHF20L1, ANKHD1, DCAF16, COG3, XPO4, ZNF655, ALG10B, DDHD1, MTREX, ANAPC1, ATR, TRAPPC13, PIAS2, COA1, PPIP5K2, MOB1B, SENP6, SCYL2,
UTP20, ELK4, TNPO2, TSEN2, GCFC2, ZNF292, C5orf34

Transcription factor: ZNF280C (zinc finger protein 280C)
